# hexuronate transmembrane transport

Organism: Escherichia coli K-12
Source: Gene Ontology annotations
Aspect: biological process
Evidence codes: IMP mutant phenotype

The process in which hexuronate is transported across a lipid bilayer, from one side of a membrane to the other. A hexuronate is any monocarboxylic acid derived from a hexose by oxidation of C-6.

Genes annotated directly (1):
- exuT (hexuronate transporter): acts upstream of or within, IMP PMID:783117

Identifier: GO:0015736
Parent terms: is a uronic acid transmembrane transport
